GO term: protein transporter activity
Species: Arabidopsis thaliana
Database: Gene Ontology annotations
Description: Directly binding to a specific protein and delivering it to a specific cellular location.
Identifier: GO:0140318
Parent terms: is a transporter activity
Child terms with annotated genes: transmembrane protein transporter activity (59)
Aspect: molecular function
Evidence codes: IMP mutant phenotype

Genes annotated directly (1):
- UPS5 (ureide permease 5): enables, IMP PMID:31862838

Further genes annotated to more specific terms (59):
- AGY1 (Albino or Glassy Yellow 1)
- ALB3 (63 kDa inner membrane family protein)
- APG2 (Sec-independent periplasmic protein translocase)
- AT1G04945 (HIT-type Zinc finger family protein)
- AT1G18320 (Mitochondrial import inner membrane translocase subunit Tim17/Tim22/Tim23 family protein)
- AT1G26090 (P-loop containing nucleoside triphosphate hydrolases superfamily protein)
- AT1G50400 (Eukaryotic porin family protein)
- AT1G78720 (SecY protein transport family protein)
- AT2G34250 (SecY protein transport family protein)
- AT3G20920 (translocation protein-like protein)
- AT3G25120 (Mitochondrial import inner membrane translocase subunit Tim17/Tim22/Tim23 family protein)
- AT3G48570 (secE/sec61-gamma protein transport protein)
- AT3G49560 (Mitochondrial import inner membrane translocase subunit Tim17/Tim22/Tim23 family protein)
- AT4G24920 (secE/sec61-gamma protein transport protein)
- AT4G26670 (Mitochondrial import inner membrane translocase subunit Tim17/Tim22/Tim23 family protein)
- AT5G01590 (histone-lysine N-methyltransferase ATXR3-like protein)
- AT5G24650 (Mitochondrial import inner membrane translocase subunit Tim17/Tim22/Tim23 family protein)
- AT5G28750 (Bacterial sec-independent translocation protein mttA/Hcf106)
- AT5G50460 (secE/sec61-gamma protein transport protein)
- AT5G55510 (Mitochondrial import inner membrane translocase subunit Tim17/Tim22/Tim23 family protein)
- ATOEP16-4 (Mitochondrial import inner membrane translocase subunit Tim17/Tim22/Tim23 family protein)
- emb1211 (MORN (Membrane Occupation and Recognition Nexus) repeat-containing protein)
- EMB2083 (AAA-type ATPase family protein)
- emb2458 (FtsH extracellular protease family)
- EMB3144 (AAA-type ATPase family protein)
- FTSH12 (FTSH protease 12)
- FtsHi1 (FtsH extracellular protease family)
- HCF106 (Bacterial sec-independent translocation protein mttA/Hcf106)
- MDH (malate dehydrogenase)
- MEE67 (Mitochondrial import inner membrane translocase subunit Tim17/Tim22/Tim23 family protein)
- SCY1 (SECY homolog 1)
- SCY2 (SecY protein transport family protein)
- SECA2 (Preprotein translocase SecA family protein)
- SECE1 (secE/sec61-gamma protein transport protein)
- Tic20-I (translocon at the inner envelope membrane of chloroplasts 20)
- Tic20-II (putative conserved protein ycf60)
- Tic20-IV (translocon at the inner envelope membrane of chloroplasts 20-IV)
- Tic20-V (TIC 20-v-like protein)
- TIM17-1 (translocase inner membrane subunit 17-1)
- TIM17-2 (translocase inner membrane subunit 17-2)
- TIM17-3 (translocase inner membrane subunit 17-3)
- TIM23-1 (translocase of inner mitochondrial membrane 23)
- TIM23-2 (translocase inner membrane subunit 23-2)
- TIM23-3 (translocase inner membrane subunit 23-3)
- TIM44-1 (translocase inner membrane subunit 44-1)
- TIM44-2 (translocase inner membrane subunit 44-2)
- TOC33 (translocon at the outer envelope membrane of chloroplasts 33)
- TOC34 (translocon at the outer envelope membrane of chloroplasts 34)
- TOC75-III (translocon at the outer envelope membrane of chloroplasts 75-III)
- TOM20-1 (translocase outer membrane 20-1)
- TOM20-2 (translocase outer membrane 20-2)
- TOM20-3 (translocase of outer membrane 20 kDa subunit 3)
- TOM20-4 (translocase of outer membrane 20-4)
- TOM22-I (translocase of outer membrane 22-I)
- TOM22-V (translocase of outer membrane 22-V)
- TOM40 (translocase of the outer mitochondrial membrane 40)
- ycf1
- ycf2 (Ycf2)
- YMF16
